PPID (Homo sapiens): relations recorded in curated interaction databases

PPID interacts with ACTB (IntAct) [PMID 21146485]; ADAM29 (BioGRID) [PMID 33961781]; AEN (IntAct/BioGRID) [PMID 28514442]; AGER (IntAct) [PMID 20188096]; AHSA1 (IntAct/BioGRID) [PMID 25036637]; AKIRIN2 (IntAct/BioGRID) [PMID 28514442, 33961781]; ALK (IntAct) [PMID 14968112]; AMTN (IntAct/BioGRID) [PMID 28514442, 33961781]; APP (BioGRID/HPRD) [PMID 18806802, 21832049, 21958963]; AR (BioGRID) [PMID 20661446]; ATP5PO (IntAct) [PMID 30266287]; BCL2 (BioGRID) [PMID 19228691]; BRD4 (BioGRID) [PMID 32416067]; CALCOCO2 (BioGRID) [PMID 33545068]; CCDC71 (BioGRID) [PMID 33961781]; CCDC83 (IntAct/BioGRID) [PMID 28514442, 33961781]; CDC37 (IntAct/BioGRID) [PMID 25036637]; CFTR (IntAct) [PMID 36012204]; CSNK2B (IntAct/BioGRID) [PMID 21900206]; DNAJB1 (BioGRID) [PMID 26344197]; DYNC1I2 (BioGRID) [PMID 28718761]; ESR1 (BioGRID) [PMID 9222609]; FBXO25 (BioGRID) [PMID 23940030]; FES (BioGRID) [PMID 9222609]; FGB (IntAct/BioGRID) [PMID 28514442, 33961781].
PPID interacts with FGF9 (IntAct/BioGRID) [PMID 28514442, 33961781]; FN1 (IntAct/BioGRID) [PMID 19738201]; FTSJ3 (BioGRID) [PMID 33961781]; GCLC (BioGRID) [PMID 22863883]; GNPDA2 (BioGRID) [PMID 35831314]; GPALPP1 (IntAct/BioGRID) [PMID 25036637]; GPM6A (BioGRID) [PMID 33961781]; GSK3B (IntAct/DIP) [PMID 20080742]; GSX1 (BioGRID) [PMID 33961781]; HAP1 (IntAct/BioGRID/HPRD) [PMID 16169070]; HMGCS1 (BioGRID) [PMID 19953087]; HOXC5 (BioGRID) [PMID 33961781]; HPRT1 (BioGRID) [PMID 22863883]; HSF1 (BioGRID) [PMID 9222609]; HSP90AA1 (IntAct/BioGRID/HPRD) [PMID 9195923, 10642522, 12145316, 20188096, 20661446, 21146485]; HSP90AB1 (IntAct/BioGRID/HPRD) [PMID 15497503, 21146485]; HSPA1A (BioGRID) [PMID 21146485, 32687490]; HSPA1B (BioGRID) [PMID 21146485, 32687490]; HSPA7 (BioGRID) [PMID 21146485, 32687490]; HSPA8 (IntAct/BioGRID/HPRD) [PMID 15497503, 21146485]; ILF2 (IntAct/BioGRID) [PMID 21146485]; ILKAP (BioGRID) [PMID 35831314]; IMMT (IntAct/BioGRID) [PMID 30021884]; IQCB1 (IntAct/BioGRID) [PMID 27173435]; KAT7 (IntAct/BioGRID/HPRD) [PMID 16169070].
PPID interacts with LCK (BioGRID) [PMID 34079125]; LNX1 (BioGRID) [PMID 22087225]; MAPK1 (IntAct/DIP) [PMID 20080742]; MAPT (BioGRID) [PMID 21958963]; MB21D2 (BioGRID) [PMID 35831314]; MOB2 (BioGRID) [PMID 35831314]; NPM1 (IntAct/BioGRID) [PMID 14968112]; NR3C1 (BioGRID/HPRD) [PMID 9195923, 15004035, 20661446]; NR3C2 (BioGRID) [PMID 20661446]; NTRK1 (BioGRID) [PMID 25921289]; OAT (BioGRID) [PMID 26344197]; PCBP4 (IntAct/BioGRID) [PMID 26186194, 28514442, 33961781]; PKM (BioGRID) [PMID 26344197]; PLK1 (IntAct/BioGRID) [PMID 21900206]; PPP5C (HPRD) [PMID 9195923]; PSAT1 (BioGRID) [PMID 22863883]; PSMD12 (BioGRID) [PMID 26344197]; PTGES3 (IntAct/BioGRID) [PMID 11413142, 25036637]; RACK1 (IntAct/BioGRID) [PMID 21146485]; RARA (BioGRID) [PMID 14968112]; REST (BioGRID) [PMID 27976729]; RPL29 (BioGRID) [PMID 33961781]; RPS3 (IntAct/BioGRID) [PMID 21146485]; S100A1 (BioGRID) [PMID 20188096]; S100A2 (BioGRID) [PMID 20188096].
PPID interacts with S100A6 (BioGRID) [PMID 20188096]; SF1 (BioGRID) [PMID 26344197]; SH2D3C (IntAct/BioGRID) [PMID 31980649]; SLC25A4 (HPRD) [PMID 12149099]; SMURF2 (BIND/HPRD) [PMID 15761153]; STIP1 (BioGRID) [PMID 26344197]; STXBP1 (BioGRID) [PMID 35831314]; SUZ12 (IntAct) [PMID 35016035]; TMA16 (IntAct/BioGRID) [PMID 28514442, 33961781]; TP53 (BioGRID) [PMID 15004035]; TRIM27 (IntAct/BioGRID) [PMID 25416956]; TRIM67 (BioGRID) [PMID 36215168]; TUBA1A (BioGRID) [PMID 21146485]; TUBA1B (IntAct) [PMID 21146485]; TUBB (BioGRID) [PMID 21146485]; TUBB4B (IntAct) [PMID 21146485]; UNG (BioGRID) [PMID 35831314]; UNK (BioGRID) [PMID 25737280]; UROD (IntAct/BioGRID) [PMID 28514442, 33961781]; VCAM1 (IntAct) [PMID 22623428]; XRCC6 (IntAct/BioGRID) [PMID 21146485]; YAP1 (BioGRID) [PMID 27684187]; ZIC2 (BioGRID) [PMID 33961781]; ZRANB1 (BioGRID) [PMID 35944360].